Organism: Homo sapiens
Source: ChEA3 tissue library, muscle
Content: genes co-expressed with the factor in samples of this tissue

Co-expressed genes (300):
DUX4L31 HMGB1P42 YME1L1P1 DPP6 PRR11 RP11-407A16.1 CFAP251 RP11-38O23.4 AP001425.14 MAGEA1 AC103563.2 CSAG1 NEK4P3 CNN2P7 GPATCH11P1 OR2V2 BMS1P19 RP11-536C10.14 SPACA1 RP11-344N17.6 MED15P6 NMNAT1P4 CCT7P2 PHB1P1 EIF4A1P3
RP11-552J9.6 DSTNP4 CSAG3 VAX1 BTBD7P1 LHFPL3 MSTN GINS4 OR52J1P AL022344.2 CMTM7 RP11-141P6.1 RP5-1106E3.1 RP11-617O8.1 RPS3AP52 TLL2 VN1R31P AC007064.22 RP11-402J6.3 NXPH1 ZNF479 ACTG1P15 ZNF90 GLRXP1 MAGEA10
HNRNPA1P22 RP11-142L4.3 OR2L9P GAGE1 CCND3 RP11-691N7.6 RP4-753D5.3 RP6-159A1.2 DPF1 RP11-77B22.1 CU104787.1 MTND5P30 HNRNPA3P5 RP11-953B20.2 C18orf54 GDI2P1 OR5BN2P CEACAM21 RP11-134K13.2 PIMREG TUFMP1 GAGE12J TUBAP1 RP1-321E8.4 POLR3GP2
XAGE1A RP11-419M24.5 EIF4A1P5 MTBP GAGE2A STMN3 ETV4 RP11-405A12.1 YWHAZP2 KAT7 RP11-536C10.21 SIX3 CTAG1B EI24P2 HJURP PHF19 PPEF1 CTAG1A OR6C64P DSCR8 OR6C76 H3P36 RP11-386G11.11 NEFMP1 PHB1P18
CT45A8 CASP3P1 FSCN3 OR4T1P P2RY11 ANKRD26P1 OR8H2 RP11-318G8.2 RP11-536C10.26 RP11-444J21.2 MTND4P28 RPS28 OR4C48P RP11-107P7.2 MAGEA11 RP11-124D9.1 CD37 CST12P NF1P4 RP11-33A14.3 RP11-814E24.1 BIRC7 OR6C71P RP11-983C2.1 RBBP4P4
PTMA PCDH15 VN1R36P ZNHIT1 HMGB1P13 CTAG2 MAGEA12 OR4C16 RPSAP61 XRCC6P4 FAM171B FGF8 FSD1 CTRL LDLRAD2 TSEN15P1 PRAME SGO2 CT45A9 CPEB1 CDC20P1 AC103563.3 NKAIN4 HORMAD1 XAGE1B
RP11-312J18.5 OR5M12P ACTBP9 RP11-6K23.1 RP11-318I4.2 AC009313.2 OR4P4 OR7E103P HNRNPA1P28 OR6C75 RP11-864N7.1 RP11-494M8.1 CIMIP2A DSCR4 OR6C7P RPL21P9 CKS1BP6 FGF5 RP11-419M24.1 RPL36A-HNRNPH2 RPS26P30 CDCA8 PPP1R11P1 GEMIN6 APOBEC3B
IGHV3-33-2 RPS11P7 RP11-156F23.2 AC004129.9 SNX18P14 PRRT2 AURKB RPL13P CT45A5 ANKRD30BP3 MAGEA6 AGGF1P9 RP11-584P21.4 HNRNPA1P65 RP11-193H5.2 HAUS8 AK6P1 HNRNPA1P2 RP11-180I4.1 TYMS OR4A3P EIF2S2P2 SNX22 RP11-402P6.12 RP11-79L9.2
DHX33 PRAC1 KLRC2 PAICSP3 APOOP1 CENPM PTMAP3 RP11-324H7.1 RP11-529A4.15 UBE2S OR5T3 RP11-159H22.1 VDAC1P8 CTB-95D12.1 GINS2 KIF18B SKA1 CYRIB TTLL4 STIL HNRNPA1P30 EDN3 DDX43P3 EEF1A1P33 CSF2RA
ACTBP11 NGFR DEPDC1B ANK3 RP11-537H15.4 C12orf43 ASS1P10 RP11-468N14.1 DNASE1 AL031601.5 ACTB BUB3 MAPRE1P3 CXorf49 CXorf49B ATP5F1EP1 KATNBL1P1 DNAJC2 AC002069.5 HNRNPA3P8 AC074121.4 MCIDAS OR8G3 RP11-505K1.1 MAGEA3
RP11-325P15.2 RP11-267D19.2 UNC5D RP11-118H4.3 ORC1 RPL37A RPS2P35 MED15P1 HNRNPA1P55 AC073900.4 UBE2MP1 OR5F1 EEF1A1P13 ILF2P2 HNRNPABP1 CNOT9 HNRNPA1P69 AC078899.1 FAM86B1 PIF1 PSRC1 LHX2 OR14C36 RAD51 SLC25A5P3
MARK2P5 UBE2SP1 HMGA1P8 SLC26A4 CTSL3P RPS2P55 OR11G1P RP3-347M6.2 IGKV3D-25 RP11-335F8.2 SAPCD2 OR6D1P EIF4A2P4 AK6P2 YBX1P2 RP11-452G18.1 HNRNPA1P18 CT45A2 TRGJP1 CTD-2345H1.1 HMGB3P23 OR7E41P RPL7AP58 CTD-2063L20.1 PRAC2

Transcription factor: TFDP3 (transcription factor Dp family member 3)
